Organism: Homo sapiens
Source: miEAA, NPInter precursor

microRNAs (2):
- hsa-mir-320a
- hsa-mir-6807

microRNA set: EIF3J
